Organism: Bos taurus
Source: Gene Ontology annotations
Aspect: cellular component
Evidence codes: IBA biological aspect of ancestor; IEA electronic annotation

Genes annotated directly (3):
- ABCB11 (ATP binding cassette subfamily B member 11): located in, IEA
- ABCC2 (ATP binding cassette subfamily C member 2): located in, IEA
- STARD10 (StAR related lipid transfer domain containing 10): is active in, IBA

GO term: intercellular canaliculus
An extremely narrow tubular channel located between adjacent cells. An instance of this is the secretory canaliculi occurring between adjacent parietal cells in the gastric mucosa of vertebrates.
Identifier: GO:0046581
Parent terms: is a cell-cell junction
